decreased circulating insulin level
Mus musculus (genes given as human orthologs), Harmonizome dataset MPO Gene-Phenotype Associations

less than normal levels of insulin in the blood (Mammalian Phenotype Ontology, MP_0002727)

Link: http://www.informatics.jax.org/searches/Phat.cgi?id=MP:0002727
Set type: phenotype
Association: gene-phenotype associations from phenotyping studies of knockout mice
Measurement: association by various assays depending on phenotype

Genes (183):
ACTB, ADCY3, ADCYAP1R1, ADIPOR2, AHSG, AKAP5, AKT2, APOA2, ARRDC3, ATP5F1A, AZIN2, BAD, BAG3, BCAT2, BGLAP, C3, CACNA1B, CACNA1D, CBL, CBX6, CCDC80, CCL13, CD38, CDK4, CDKAL1,
CEBPB, CERS6, CHD7, CHRM3, CNR1, COL1A1, COL5A3, CRBN, CRTC2, CRTC3, CSF2, CXCL14, CYB5R4, CYP11B2, DOK1, E2F1, EIF2AK3, EIF2S1, ERCC1, FABP1, FABP4, FFAR1, FFAR2, FGF23, FOXA1,
FTO, G0S2, GATM, GCG, GCGR, GCK, GCKR, GHR, GIPR, GLIS3, GLP1R, GNAS, GPAM, GPD2, GPR39, GPR68, GPRC6A, GSK3B, GYS2, HIF1AN, HMGA1, HMGN3, HNF1A, HRH1, HTR2C,
IL10, ILDR2, INPP5K, INPPL1, INS, INSL5, IP6K1, ITPRID2, KCNA3, KCNJ11, KL, KLB, LCLAT1, LEPR, LIPE, LMNA, LRP5, MAFA, MAPK8, MARK2, MARK3, MARK4, MBD5, MCHR1, MGAM,
MGAT4A, MGLL, MIER1, MOGAT2, MSTN, NCOA3, NCOR2, NOS3, NPY2R, NPY6RP, NR1H4, NR2C2, OMA1, ONECUT1, PASK, PCSK1, PCSK2, PDE10A, PDX1, PEDS1, PFKM, PHOX2A, PIK3R1, PIK3R2, PITPNA,
PLA2G1B, PNLIP, PNPLA2, PPARG, PPARGC1A, PRKAA2, PRKAB1, PRKAR2B, PTPN1, PTTG1, RAPGEF3, RASGRF1, RBM4, RIMS2, RLN3, RPS6, RPS6KB1, SAMD4A, SCD, SDC3, SEC61A1, SERP1, SERTAD2, SGMS1, SH2B2,
SIDT2, SIK3, SIRT1, SIRT6, SLC13A5, SLC16A1, SLC19A2, SLC25A13, SLC2A2, SLC30A8, SLC5A1, SLC5A2, SLC6A19, SLC9B2, SOX4, SPP1, SRA1, SSTR5, STEAP4, TBC1D4, TCF7L2, TCIRG1, TGFB1, TGM2, TLR2,
TLR4, TNF, TRH, UCN3, USH1C, VGF, WFS1, ZBTB20
